Organism: Caenorhabditis elegans
Source: WormBase anatomy annotations

Genes expressed here (3):
- egl-18 (Putative transcription factor egl-18): WBPaper00004833
- hcp-3 (Histone H3-like centromeric protein hcp-3): uncertain, WBPaper00005281
- elt-6 (Transcription factor elt-6): WBPaper00040986; WBPaper00004833

Structure: ABalappaaa
embryonic cell
Identifier: WBbt:0006489
Parent terms: is a apoptotic cell; is a embryonic cell
